# TGFBR2 (transforming growth factor beta receptor 2)

Organism: Homo sapiens
Source: KEA3, STRING.bind library
Content: physical partners from STRING

Interacting proteins (89):
- A1BG-AS1 (A1BG antisense RNA 1)
- ACVR1 (activin A receptor type 1)
- ACVR1B (activin A receptor type 1B)
- ACVR1C (activin A receptor type 1C)
- ACVRL1 (activin A receptor like type 1)
- ARHGEF18 (Rho/Rac guanine nucleotide exchange factor 18)
- BAMBI (BMP and activin membrane bound inhibitor)
- BIRC6 (baculoviral IAP repeat containing 6)
- BMPR1A (bone morphogenetic protein receptor type 1A)
- BMPR1B (bone morphogenetic protein receptor type 1B)
- CASK (calcium/calmodulin dependent serine protein kinase)
- CAV1 (caveolin 1)
- CBL (Cbl proto-oncogene)
- CBLB (Cbl proto-oncogene B)
- CBLC (Cbl proto-oncogene C)
- CCNB2 (cyclin B2)
- CGN (cingulin)
- CSNK2B (casein kinase 2 beta)
- DAB2 (DAB adaptor protein 2)
- DAXX (death domain associated protein)
- DLG5 (discs large MAGUK scaffold protein 5)
- DYNLRB1 (dynein light chain roadblock-type 1)
- DYNLT4 (dynein light chain Tctex-type 4)
- EMP3 (epithelial membrane protein 3 (MAM blood group))
- ENG (endoglin)
- F11R (F11 receptor)
- FKBP1A (FKBP prolyl isomerase 1A)
- FNDC5 (fibronectin type III domain containing 5)
- GPC1 (glypican 1)
- GRID2IP (Grid2 interacting protein)
- H4C1 (H4 clustered histone 1)
- HSPB8 (heat shock protein family B (small) member 8)
- IGDCC3 (immunoglobulin superfamily DCC subclass member 3)
- ITGAV (integrin subunit alpha V)
- ITGB3 (integrin subunit beta 3)
- LNX1 (ligand of numb-protein X 1)
- LTBP4 (latent transforming growth factor beta binding protein 4)
- MAGI3 (membrane associated guanylate kinase, WW and PDZ domain containing 3)
- NEDD4L (NEDD4 like E3 ubiquitin protein ligase)
- NEDD8 (NEDD8 ubiquitin like modifier)
- OCLN (occludin)
- PARD3 (par-3 family cell polarity regulator)
- PARD3B (par-3 family cell polarity regulator beta)
- PARD6A (par-6 family cell polarity regulator alpha)
- PARD6B (par-6 family cell polarity regulator beta)
- PARD6G (par-6 family cell polarity regulator gamma)
- PATJ (PATJ crumbs cell polarity complex component)
- PDZD2 (PDZ domain containing 2)
- PML (PML nuclear body scaffold)
- PPP1CA (protein phosphatase 1 catalytic subunit alpha)
- PPP1CB (protein phosphatase 1 catalytic subunit beta)
- PPP1CC (protein phosphatase 1 catalytic subunit gamma)
- PPP1R15A (protein phosphatase 1 regulatory subunit 15A)
- PPP2R2A (protein phosphatase 2 regulatory subunit Balpha)
- PRKCZ (protein kinase C zeta)
- RHOA (ras homolog family member A)
- RHOB (ras homolog family member B)
- RHOC (ras homolog family member C)
- RPS27A (ribosomal protein S27a)
- SGK3 (serum/glucocorticoid regulated kinase family member 3)
- SIN3A (SIN3 transcription regulator family member A)
- SMAD1 (SMAD family member 1)
- SMAD2 (SMAD family member 2)
- SMAD3 (SMAD family member 3)
- SMAD4 (SMAD family member 4)
- SMAD5 (SMAD family member 5)
- SMAD6 (SMAD family member 6)
- SMAD7 (SMAD family member 7)
- SMAD9 (SMAD family member 9)
- SMURF1 (SMAD specific E3 ubiquitin protein ligase 1)
- SMURF2 (SMAD specific E3 ubiquitin protein ligase 2)
- SP6 (Sp6 transcription factor)
- STRAP (serine/threonine kinase receptor associated protein)
- TFAP2B (transcription factor AP-2 beta)
- TGFB1 (transforming growth factor beta 1)
- TGFB2 (transforming growth factor beta 2)
- TGFB3 (transforming growth factor beta 3)
- TGFBR1 (transforming growth factor beta receptor 1)
- TGFBR3 (transforming growth factor beta receptor 3)
- TGFBRAP1 (transforming growth factor beta receptor associated protein 1)
- UBA52 (ubiquitin A-52 residue ribosomal protein fusion product 1)
- UBB (ubiquitin B)
- UBC (ubiquitin C)
- UCHL5 (ubiquitin C-terminal hydrolase L5)
- USP15 (ubiquitin specific peptidase 15)
- WWP1 (WW domain containing E3 ubiquitin protein ligase 1)
- YAP1 (Yes1 associated transcriptional regulator)
- ZFYVE16 (zinc finger FYVE-type containing 16)
- ZFYVE9 (zinc finger FYVE-type containing 9)
